microRNA set: Skin Disease [unspecific]
Species: Homo sapiens
Database: miEAA, HMDD precursor

microRNAs (2):
- hsa-mir-150
- hsa-mir-20a
